Gene list: 647V
Species: Homo sapiens
Database: Harmonizome dataset DepMap CRISPR Gene Dependency
Description: Bladder Urothelial Carcinoma cell line (Cancer Dependency Map)
Link: https://depmap.org/portal/cell_line/ACH-000896
Set type: cell line
Association: gene-cell line associations by sensitivity of cell line to gene knockdown
Measurement: relative cell proliferation

Genes (204):
CTSB, PSAP, VGLL3, ANXA8, ERMP1, TMEM61, ANKH, AXL, FHL2, PGM5, SVEP1, NAT8, ALDH18A1, THSD4, SMURF2, GNB5, ZXDC, NUTM2G, PDS5B, GNPTAB, PLCB3, CR1L, GNB2, SLC7A14, GCM2,
TSPYL6, FBLN7, OTULIN, TOMM7, AKAP1, SREBF2, AQP10, TRPC4AP, FAM110B, INKA2, CREBBP, ZNRF2, CCNDBP1, SCD5, C1orf216, UGCG, SLC25A39, CARD10, HDC, GNB1, GRK7, PLCE1, SNX29, FCHO2, GPR75,
ROPN1, ZNF17, PPIP5K2, EMC2, TACC1, MAP3K7, HAO2, ASNS, RASL12, CADM2, EMC6, CIART, ABCD4, SNX4, TFAP2A, LARP4, DPYS, UBL4B, CYB5R2, VPS35L, RNF31, CRK, SBK1, GCNT2, DNAJC13,
SNX21, CEBPD, GOLT1A, KCND3, ABCA4, TSPAN2, PXDC1, VPS4B, B3GNT5, CCR3, CFAP92, WSCD2, CD46, MOS, MEX3B, NAGPA, GRXCR2, NPR2, ECHDC3, KCNJ10, CCDC32, ZAR1, STPG2, NPC1, SFRP2,
KPNA4, DNAH5, GJD4, CHUK, CUX2, WDPCP, WFDC9, CBY2, GP9, ALG3, CHRNA9, NAT16, FIG4, C6orf132, REG3G, CBLL1, FAHD2B, TET1, PSME3IP1, RFC1, SPOCK1, LRRC25, USP1, CLVS1, IDE,
TMEM200C, FAM222A, SAMD14, KLF7, ATOSA, TIGIT, CHST8, FAM234B, PFDN4, TMX1, BCL10, PMEPA1, GBP4, ZP2, RPH3AL, ANO1, CORO2B, MRGPRX3, ANKRD13A, OR52J3, NGF, LHX4, SLC22A15, WASHC3, ZBTB45,
PSRC1, RAB5C, LARP1, UAP1, ALKAL1, VMA21, CABP7, CCDC51, SOS1, NMNAT2, CCDC22, DPY19L2, SPINK7, ITGAM, BNIP5, PCDHB3, KCNC4, C12orf56, GDF2, PDS5A, OR7D4, DNAJB8, FICD, TMEM161A, UROC1,
CLDN11, SHE, DENND2D, DPM1, C3orf62, PEAK3, WASHC5, HPDL, RRAS2, GOLGA6D, ITGA11, DLD, PGK2, IKBKG, TEX261, SCLT1, BOLA3, KIAA1614, CTSK, THAP10, ANXA8L1, SLC45A2, FCMR, NUDT17, ARMC6,
CCL24, CBX7, STAG2, AMDHD1
